Set: PC(18:0/22:6(4Z,7Z,10Z,13Z,16Z,19Z))
Species: Homo sapiens
Database: Harmonizome dataset HMDB Metabolites of Enzymes
Link: http://www.hmdb.ca/metabolites/HMDB08057
Set type: metabolite
Association: protein-metabolite associations by manual literature curation
Measurement: association by literature curation

Genes (77):
PLA2G10, ATP8A1, ABCB4, PLA2G2E, PLA2G4D, PLSCR4, PLA2G4C, PNPLA6, LRAT, PITPNM3, BDH1, PLA2G3, ATP10A, APOA5, PEBP1, ARFGAP1, ATP11B, PITPNM2, SGMS2, PCTP, LPCAT2, PLTP, LPCAT1, PLA2G2F, ATP8B2,
CLC, PITPNA, PLSCR5, ATP8B1, ATP10B, PLA2G5, PLA2G12A, PCYT1A, ATP8A2, PLA2G1B, PLA2G6, LCAT, SGMS1, CHKA, CEPT1, SCGB1A1, PLA2G4F, ATP8B4, PEBP4, PLCD3, ATP10D, PLD6, PLD3, PITPNM1, PLSCR3,
ATP11A, CHPT1, LPCAT3, MOGAT2, PLA2G2D, PCYT1B, PLA2G4E, ATP9A, PLD1, PLSCR1, PLA2G15, LYPLA1, PLSCR2, ATP11C, ATP8B3, PLD4, PLB1, PEMT, PLD2, PLA2G2A, PLA2G12B, PLA2G2C, PTDSS1, PLA2G4B, PLA2G4A,
PITPNB, LYPLA2
